# resistance to chemicals: normal (diamide)

Organism: Candida albicans SC5314
Source: Candida Genome Database phenotype annotations

Genes whose perturbation gives this phenotype (1):
- CAALFM_CR09100CA (pyridoxine 4-dehydrogenase): null, homozygous diploid, classical genetics PMID:15114480

Parent terms: is a resistance to chemicals: normal
